Organism: Homo sapiens
Source: KEA3, mentha library
Content: binding partners from mentha

Interacting proteins (25):
- AFDN (afadin, adherens junction formation factor)
- ASB12 (ankyrin repeat and SOCS box containing 12)
- BCL6 (BCL6 transcription repressor)
- DDIT4L (DNA damage inducible transcript 4 like)
- DUSP18 (dual specificity phosphatase 18)
- DUSP19 (dual specificity phosphatase 19)
- EPHB4 (EPH receptor B4)
- GLYR1 (glyoxylate reductase 1 homolog)
- HSP90AA1 (heat shock protein 90 alpha family class A member 1)
- HSP90AB1 (heat shock protein 90 alpha family class B member 1)
- INCA1 (inhibitor of CDK, cyclin A1 interacting protein 1)
- MSX2 (msh homeobox 2)
- MTARC1 (mitochondrial amidoxime reducing component 1)
- NIF3L1 (NGG1 interacting factor 3 like 1)
- NOTCH2NLA (notch 2 N-terminal like A)
- POU6F2 (POU class 6 homeobox 2)
- PRMT5 (protein arginine methyltransferase 5)
- REL (REL proto-oncogene, NF-kB subunit)
- SAT1 (spermidine/spermine N1-acetyltransferase 1)
- SMAD2 (SMAD family member 2)
- STYX (serine/threonine/tyrosine interacting protein)
- TCF4 (transcription factor 4)
- TEKT5 (tektin 5)
- TRIB3 (tribbles pseudokinase 3)
- TRIM39 (tripartite motif containing 39)

Kinase: EPHB6 (EPH receptor B6)
